# muscle cell of abdominal 6 ventral acute muscle 2

Organism: Drosophila melanogaster
Source: FlyBase phenotype annotations (phenotypic class, or the anatomical structure affected)

Any muscle cell (FBbt:00005074) that is part of some abdominal 6 ventral acute muscle 2 (FBbt:00058677).

Genes whose perturbation gives this phenotype (4):
- numb (numb): numb<1> PMID:9428422
- Egfr (Epidermal growth factor receptor): Egfr<f1> PMID:9570772
- Dr (Drop): Dr<Δ68> PMID:9486795
- vn (vein): vn<L6> (precursor) PMID:10349622

Identifier: FBbt:00000870
Synonyms: A6 VA2 cell
Parent terms: is a abdominal 6 ventral acute muscle cell; is a muscle cell of ventral acute muscle 2; part of abdominal 6 ventral acute muscle 2
